immune system disease
Rattus norvegicus, Alliance of Genome Resources disease annotations

A disease of anatomical entity that is located in the immune system.

Identifier: DOID:2914
Synonyms: diseases of immune system; Immune Disease; Immune Diseases; Immune Disorder; Immune Disorders; Immune System Diseases
Parent terms: is a disease of anatomical entity; is a Immune & Inflammatory Diseases
Child terms with annotated genes: hypersensitivity reaction disease (119); immune system cancer (334); ICHAD syndrome (1); immunodysregulation with variable immunodeficiency and autoimmunity (1); graft-versus-host disease (38); hemolytic disease of the fetus (6); allergic disease (500); membranoproliferative glomerulonephritis (23); autoimmune disease (935); primary immunodeficiency disease (1089); lymphatic system disease (710); Growth Hormone Insensitivity with Immune Dysregulation (2); Thrombocytopenic Purpura (32); Immunoproliferative Disorders (470)
Further genes annotated only to more specific terms: 1681
Evidence codes: IDA direct assay; IEA electronic annotation; IEP expression pattern; IMP mutant phenotype

Associated genes (118):
- Ackr1 (atypical chemokine receptor 1 (Duffy blood group)): marker via orthology, IEA based on ACKR1 (Hsa)
- Acvr2b (activin A receptor type 2B): implicated via orthology, IEA based on ACVR2B (Hsa)
- Apoa1 (apolipoprotein A1): marker via orthology, IEA based on APOA1 (Hsa)
- Arrb1 (arrestin, beta 1): marker, IEP PMID:21193245
- Arrb2 (arrestin, beta 2): marker, IEP PMID:21193245
- Bad (BCL2-associated agonist of cell death): marker, IEP PMID:31828147
- Bag6 (BAG cochaperone 6): implicated via orthology, IEA based on BAG6 (Hsa)
- Bax (BCL2 associated X, apoptosis regulator): marker, IEP PMID:31828147
- Bcl2 (BCL2, apoptosis regulator): marker, IEP PMID:31828147
- Casp3 (caspase 3): marker, IEP PMID:31828147
- Ccl12 (C-C motif chemokine ligand 12): implicated via orthology, IEA based on CCL2 (Hsa)
- Ccl2 (C-C motif chemokine ligand 2): implicated via orthology, IEA based on CCL2 (Hsa)
- Ccl3 (C-C motif chemokine ligand 3): marker via orthology, IEA based on CCL3 (Hsa)
- Ccr5 (C-C motif chemokine receptor 5): marker, IEP PMID:23446583; IEP PMID:23498802 | marker via orthology, IEA based on CCR5 (Hsa)
- Cd14 (CD14 molecule): marker, IEP PMID:8907907
- Cd4 (Cd4 molecule): implicated, IMP PMID:1704648
- Cd40 (CD40 molecule): implicated, IMP PMID:21472009 | implicated via orthology, IEA based on CD40 (Hsa) | marker via orthology, IEA based on CD40 (Hsa)
- Cd40lg (CD40 ligand): implicated, IMP PMID:15016184 | marker via orthology, IEA based on CD40LG (Hsa)
- Chrna3 (cholinergic receptor nicotinic alpha 3 subunit): marker, IEP PMID:25121092
- Chrnb4 (cholinergic receptor nicotinic beta 4 subunit): marker, IEP PMID:25121092
- Col1a2 (collagen type I alpha 2 chain): marker via orthology, IEA based on COL1A2 (Hsa)
- Col3a1 (collagen type III alpha 1 chain): marker via orthology, IEA based on COL3A1 (Hsa)
- Csf1 (colony stimulating factor 1): marker, IEP PMID:11981428 | marker via orthology, IEA based on CSF1 (Hsa)
- Csf1r (colony stimulating factor 1 receptor): implicated, IMP PMID:24056626
- Csf3 (colony stimulating factor 3): marker via orthology, IEA based on CSF3 (Hsa)
- Ctla4 (cytotoxic T-lymphocyte-associated protein 4): implicated, IMP PMID:18074399 | implicated via orthology, IEA based on CTLA4 (Hsa)
- Cxcl10 (C-X-C motif chemokine ligand 10): marker via orthology, IEA based on CXCL10 (Hsa)
- Cxcr1 (C-X-C motif chemokine receptor 1): implicated via orthology, IEA based on CXCR1 (Hsa)
- Cxcr2 (C-X-C motif chemokine receptor 2): implicated, IMP PMID:15840022 | marker, IEP PMID:22882432
- Dhodh (dihydroorotate dehydrogenase): implicated, IMP PMID:8443191
- Ece1 (endothelin converting enzyme 1): implicated, IMP PMID:10401760
- Ern1 (endoplasmic reticulum to nucleus signaling 1): marker, IEP PMID:31828147
- Ezh2 (enhancer of zeste 2 polycomb repressive complex 2 subunit): implicated, IMP PMID:27784285
- Faslg (Fas ligand): marker, IEP PMID:10357921
- Fcgr2a (Fc gamma receptor 2A): implicated via orthology, IEA based on FCGR2A (Hsa)
- Fcgr2al1 (Fc gamma receptor 2A like 1): implicated via orthology, IEA based on FCGR2A (Hsa)
- Foxp3 (forkhead box P3): marker via orthology, IEA based on FOXP3 (Hsa)
- Fto (FTO, alpha-ketoglutarate dependent dioxygenase): implicated via orthology, IEA based on FTO (Hsa)
- Gfer (growth factor, augmenter of liver regeneration): marker, IEP PMID:22819311
- Got2 (glutamic-oxaloacetic transaminase 2): implicated, IDA PMID:28596681
- Gp9 (glycoprotein IX (platelet)): implicated via orthology, IEA based on GP9 (Hsa)
- Gstt1 (glutathione S-transferase theta 1): implicated via orthology, IEA based on GSTT1 (Hsa)
- H2-m10.6l (histocompatibility 2, M region locus 10.6 like): implicated via orthology, IEA based on HLA-B (Hsa)
- Havcr1 (hepatitis A virus cellular receptor 1): marker via orthology, IEA based on HAVCR1 (Hsa)
- Havcr1l1 (hepatitis A virus cellular receptor 1 like 1): marker via orthology, IEA based on HAVCR1 (Hsa)
- Havcr1l2 (hepatitis A virus cellular receptor 1 like 2): marker via orthology, IEA based on HAVCR1 (Hsa)
- Havcr2 (hepatitis A virus cellular receptor 2): marker via orthology, IEA based on HAVCR2 (Hsa) | marker, IEP PMID:24508263
- Hspd1 (heat shock protein family D (Hsp60) member 1): marker, IEP PMID:23953577
- Ikbkb (inhibitor of nuclear factor kappa B kinase subunit beta): marker, IEP PMID:19249479 | implicated, IMP PMID:20500684
- Il10 (interleukin 10): implicated, IDA PMID:23870834 | implicated via orthology, IEA based on IL10 (Hsa)
- Il13 (interleukin 13): implicated via orthology, IEA based on IL13 (Hsa) | implicated, IDA PMID:17331844 | marker, IEP PMID:17532783
- Il15 (interleukin 15): marker, IEP PMID:17532783
- Il17a (interleukin 17A): marker, IEP PMID:21043049 | implicated, IMP PMID:23429965
- Il18 (interleukin 18): implicated, IMP PMID:21962809
- Il18bp (interleukin 18 binding protein): implicated, IMP PMID:21962809
- Il1b (interleukin 1 beta): marker via orthology, IEA based on IL1B (Hsa) | implicated via orthology, IEA based on IL1B (Hsa)
- Il1rn (interleukin 1 receptor antagonist): implicated via orthology, IEA based on IL1RN (Hsa)
- Il2 (interleukin 2): implicated, IMP PMID:3291556
- Il21 (interleukin 21): implicated via orthology, IEA based on IL21 (Hsa)
- Il5 (interleukin 5): implicated, IDA PMID:11267027
- Il7 (interleukin 7): marker, IEP PMID:17532783
- Irak2 (interleukin-1 receptor-associated kinase 2): implicated via orthology, IEA based on IRAK2 (Hsa)
- Itgb3 (integrin subunit beta 3): implicated via orthology, IEA based on ITGB3 (Hsa)
- Kit (KIT proto-oncogene receptor tyrosine kinase): marker, IEP PMID:9862859
- Klrk1 (killer cell lectin like receptor K1): marker, IEP PMID:20306467
- Lbp (lipopolysaccharide binding protein): marker, IEP PMID:8907907
- Lgals9 (galectin 9): implicated, IDA PMID:25218666
- Lta (lymphotoxin alpha): implicated, IMP PMID:2338821 | marker, IEP PMID:8356596
- Mmp3 (matrix metallopeptidase 3): marker via orthology, IEA based on MMP3 (Hsa)
- Muc2 (mucin 2, oligomeric mucus/gel-forming): marker, IEP PMID:12717211
- Muc4 (mucin 4, cell surface associated): marker, IEP PMID:12717211
- Myc (MYC proto-oncogene, bHLH transcription factor): implicated, IMP PMID:22149555
- Nfkbia (NFKB inhibitor alpha): marker, IEP PMID:31828147
- Nos3 (nitric oxide synthase 3): marker, IEP PMID:29218089
- Nppa (natriuretic peptide A): implicated via orthology, IEA based on NPPA (Hsa)
- Nr3c1 (nuclear receptor subfamily 3, group C, member 1): implicated via orthology, IEA based on NR3C1 (Hsa)
- Pdcd1 (programmed cell death 1): marker via orthology, IEA based on PDCD1 (Hsa)
- Pdgfd (platelet derived growth factor D): marker, IEP PMID:19213942
- Pdgfrb (platelet derived growth factor receptor beta): implicated, IMP PMID:10458478
- Pin1 (peptidylprolyl cis/trans isomerase, NIMA-interacting 1): implicated, IMP PMID:17311089
- Plat (plasminogen activator, tissue type): marker via orthology, IEA based on PLAT (Hsa)
- Plau (plasminogen activator, urokinase): marker via orthology, IEA based on PLAU (Hsa)
- Pou2f1 (POU class 2 homeobox 1): implicated via orthology, IEA based on nub (Dme)
- Pou2f2 (POU class 2 homeobox 2): implicated via orthology, IEA based on nub (Dme)
- Pou2f3 (POU class 2 homeobox 3): implicated via orthology, IEA based on nub (Dme)
- Prrc2a (proline-rich coiled-coil 2A): implicated via orthology, IEA based on PRRC2A (Hsa)
- Psmb9 (proteasome 20S subunit beta 9): marker, IEP PMID:22834313
- Raet1l (retinoic acid early transcript 1L): marker, IEP PMID:20306467
- Raet1ll1 (retinoic acid early transcript 1L like 1): marker, IEP PMID:20306467
- Rapgef3 (Rap guanine nucleotide exchange factor 3): implicated, IDA PMID:18178058
- Rela (RELA proto-oncogene, NF-kB subunit): marker, IEP PMID:31828147
- Relb (RELB proto-oncogene, NF-kB subunit): implicated, IMP PMID:23196258
- RT1-A1 (RT1 class Ia, locus A1): implicated via orthology, IEA based on HLA-B (Hsa)
- RT1-A2 (RT1 class Ia, locus A2): implicated via orthology, IEA based on HLA-B (Hsa)
- RT1-Bb (RT1 class II, locus Bb): implicated, IDA PMID:1547813
- RT1-CE1 (RT1 class I, locus1): implicated via orthology, IEA based on HLA-B (Hsa)
- RT1-CE11 (RT1 class I, locus CE11): implicated via orthology, IEA based on HLA-B (Hsa)
- RT1-CE14 (RT1 class I, locus CE14): implicated via orthology, IEA based on HLA-B (Hsa)
- RT1-CE16 (RT1 class I, locus CE16): implicated via orthology, IEA based on HLA-B (Hsa)
- RT1-CE2 (RT1 class I, locus CE2): implicated via orthology, IEA based on HLA-B (Hsa)
- RT1-M10-ps4 (RT1 class I, locus M10, pseudogene 4): implicated via orthology, IEA based on HLA-B (Hsa)
- RT1-M2 (RT1 class Ib, locus M2): implicated via orthology, IEA based on HLA-B (Hsa)
- RT1-S3 (RT1 class Ib, locus S3): implicated via orthology, IEA based on HLA-B (Hsa)
- Sell (selectin L): marker via orthology, IEA based on SELL (Hsa)
- Slc5a7 (solute carrier family 5 member 7): marker, IEP PMID:19201987
- Spi1 (Spi-1 proto-oncogene): implicated, IMP PMID:24282365
- Stat4 (signal transducer and activator of transcription 4): implicated via orthology, IEA based on STAT4 (Hsa)
- Tbx21 (T-box transcription factor 21): marker, IEP PMID:25218666
- Tbxa2r (thromboxane A2 receptor): implicated, IMP PMID:7964472
- Timd2 (T-cell immunoglobulin and mucin domain containing 2): marker via orthology, IEA based on HAVCR1 (Hsa)
- Tlr2 (toll-like receptor 2): marker, IEP PMID:20628182 | implicated via orthology, IEA based on TLR2 (Hsa)
- Tlr9 (toll-like receptor 9): implicated via orthology, IEA based on TLR9 (Hsa)
- Tnf (tumor necrosis factor): marker via orthology, IEA based on TNF (Hsa) | marker, IEP PMID:2038191 | implicated, IMP PMID:2038191; IMP PMID:2338821
- Tnfrsf1b (TNF receptor superfamily member 1B): marker, IEP PMID:19298452 | marker via orthology, IEA based on TNFRSF1B (Hsa)
- Tpmt (thiopurine S-methyltransferase): implicated via orthology, IEA based on TPMT (Hsa)
- Tpo (thyroid peroxidase): implicated via orthology, IEA based on TPO (Hsa)
- Traf2 (Tnf receptor-associated factor 2): marker, IEP PMID:31828147
- Xdh (xanthine dehydrogenase): implicated, IMP PMID:24768926
